Organism: Homo sapiens
Source: Probes & Drugs

Targets (16):
- CASP7 (caspase 7): cellular pActivity 5.01
- MCL1 (MCL1 apoptosis regulator, BCL2 family member): biochemical pActivity 5.29
- IAP: biochemical pActivity 4.95
- CASP3 (caspase 3): biochemical pActivity 4.5
- CASP6 (caspase 6): biochemical pActivity 5.88
- L3MBTL1 (L3MBTL histone methyl-lysine binding protein 1): biochemical pActivity 5.45
- POLB (DNA polymerase beta): biochemical pActivity 5.75
- APEX1 (apurinic/apyrimidinic endodeoxyribonuclease 1): biochemical pActivity 5.9
- ALPG (alkaline phosphatase, germ cell): biochemical pActivity 4.72
- BLM (BLM RecQ like helicase): biochemical pActivity 4.6
- GAA (alpha glucosidase): biochemical pActivity 4.35
- TDP1 (tyrosyl-DNA phosphodiesterase 1): biochemical pActivity 4.45
- RECQL (RecQ like helicase): biochemical pActivity 4.6
- KDM4E (lysine demethylase 4E): biochemical pActivity 4.45
- TGR: biochemical pActivity 4.75
- ALDH1A1 (aldehyde dehydrogenase 1 family member A1): biochemical pActivity 4.42

Compound: PD221257
